Organism: Homo sapiens
Source: Harmonizome dataset TargetScan Predicted Conserved microRNA Targets
Set type: microRNA
Association: target gene-microRNA associations predicted using conserved miRNA seed sequences
Measurement: association by computational motif search

Genes (199):
EDEM1, ZNF197, HSPA4, HIF1A, SRI, CASP14, PTRHD1, SI, NPY1R, SCAF8, TDRD6, CDK14, GAD2, MBLAC2, ZNF660, ATP11A, TRIP11, EIF5A2, MARCHF6, MARF1, SP4, PRXL2C, FASTKD2, AUNIP, TAOK1,
WLS, SEC23IP, BPNT2, ABAT, PAX3, RBM15B, ARL8B, RRAS2, TTC33, KLF9, XPR1, EID1, CLNS1A, MDH1B, ERO1B, ABCC4, LANCL3, PDIK1L, FUCA1, DMTF1, SPTBN1, RMND5A, PDCD6IP, CUL3, TNF,
PAX6, LIMCH1, TYW1, POLR2C, OSBPL2, RAB3A, TYW1B, UBN2, UBE2N, YKT6, METTL14, MYO5A, HNRNPA3, RBM12, ZNF217, TLR4, PLLP, MET, SOX21, LPIN2, PCSK2, MARK1, USP24, MMS22L, PRRG3,
BNC2, UBE2D3, DDX42, ZFP91, SH2D4B, UBAP2, USP10, HP1BP3, FLT1, SRPK2, TMEM242, GRM5, PPIE, HMGB1, KPNA1, TENM1, RASSF8, TULP4, H3-3A, ASXL2, NANOS1, MPPED2, IGFBP5, THRA, PITPNM3,
ZFHX3, ZSWIM6, ABTB2, IER5L, SHC3, PHF23, ZC3H6, GRSF1, EFR3B, GALNT2, FRMD4A, TOP1, PRPF40A, UBE2F, CDK17, ZFHX4, RBMS1, CREG2, RANBP2, RAG1, ZKSCAN3, NALF2, CASC3, STIM2, PEG10,
MTURN, ANKRD40, EPOP, XYLT1, SLC2A1, PPARGC1B, TUBD1, FAM76A, PCDH19, HNRNPU, PPP1CB, LENG8, ABL2, HIF1AN, PHIP, NYAP2, MARCHF7, BCL11A, MFAP5, MAP7, WDR72, PAPOLG, SACK1A, MMAB, NSG2,
ZMYM3, LARP4, SKI, ENC1, MME, ZBED4, FBXW7, RABL3, PRDM4, CNGB3, KCNA3, BDNF, ZMAT3, KANSL1L, PSME3, MRPL17, RBM14, SZRD1, TARDBP, C14orf119, UVRAG, DCUN1D3, MOB3B, TAL1, CUX1,
UBTF, ZBTB47, CAV2, SLC7A6, ACVR1C, CBX7, SP8, NFYA, QKI, LDLRAD4, DCLK1, NEGR1, VANGL2, HLF, WASF2, LHFPL4, NXPH3, KIAA0040, MCTS1, SETD7, SYNPO2, AFF2, DDHD1, TAB3

Gene set: hsa-miR-549
microRNA 549a. microRNAs (miRNAs) are short (20-24 nt) non-coding RNAs that are involved in post-transcriptional regulation of gene expression in multicellular organisms by affecting both the stability and translation of mRNAs. miRNAs are transcribed by RNA polymerase II as part of capped and polyadenylated primary transcripts (pri-miRNAs) that can be either protein-coding or non-coding. The primary transcript is cleaved by the Drosha ribonuclease III enzyme to produce an approximately 70-nt stem-loop precursor miRNA (pre-miRNA), which is further cleaved by the cytoplasmic Dicer ribonuclease to generate the mature miRNA and antisense miRNA star (miRNA*) products. The mature miRNA is incorporated into a RNA-induced silencing complex (RISC), which recognizes target mRNAs through imperfect base pairing with the miRNA and most commonly results in translational inhibition or destabilization of the target mRNA. The RefSeq represents the predicted microRNA stem-loop. [provided by RefSeq, Sep 2009] (NCBI Entrez Gene Database, 693132)
Link: http://www.targetscan.org/cgi-bin/targetscan/vert_70/targetscan.cgi?mirg=hsa-miR-549
